# Fibromatosis, Gingival

Organism: Homo sapiens
Source: Enrichr library DisGeNET
Set type: genes associated with a disease
Resource: https://www.disgenet.org

Genes (12):
FAM20C FAM20A TCHP ANTXR2 TSC1 REST KCNH1 PDGFRB TSC2 SOS1 ABCA5 NOTCH3
